ap-3 adaptor complex binding
Homo sapiens, Harmonizome dataset GO Molecular Function Annotations 2015

Interacting selectively and non-covalently with the AP-3 adaptor complex. The AP-3 adaptor complex is a heterotetrameric AP-type membrane coat adaptor complex that consists of beta3, delta, mu3 and sigma3 subunits and is found associated with endosomal membranes. In at least humans, the AP-3 complex can be heterogeneric due to the existence of multiple subunit isoforms encoded by different genes (beta3A and beta3B, mu3A and mu3B, and sigma3A and sigma3B). (Gene Ontology, GO_0035651)

Link: http://amigo.geneontology.org/amigo/term/GO:0035651
Set type: molecular function

Genes (3):
RAB38 RAB32 PI4K2A
